Organism: Homo sapiens
Source: Harmonizome dataset Pathway Commons Protein-Protein Interactions
Set type: interacting protein
Association: protein-protein associations from low-throughput or high-throughput protein-protein interaction data
Measurement: association by data aggregation

Genes (512):
LYAR, HSPA4, RPL10L, RPS10, RPS16, PPP2R2B, EEF2, EXOSC2, DDX27, RPL30, CHD4, H2AZ2, ACTA2, C18orf32, FOXK2, YWHAQ, HNRNPD, RPL14, SSR4, MTREX, PDXK, RPF2, FLNC, RPL38, AHCY,
THOC6, MATR3, EXOSC10, SDHB, RPS18, SRSF7, IARS1, RPL19, DNAJA1, RPL23, CCT3, RANBP6, DDX1, TOP1, MDH2, RPS8, RPS13, SF3B1, PRDX4, TUBA1C, POFUT2, SLC16A1, IGF2BP1, YWHAH, RPL10A,
RPL10, PDHB, STUB1, RPL31, HSPA7, SRSF3, HNRNPAB, ATG7, SQSTM1, TRA2A, SLC25A5, RPS4X, PEF1, WDR77, ALG10, PDIA6, TSR1, RPL18, HSP90B1, NKRF, ATP5F1B, GAPDH, EXOSC9, ELAVL1, RBM28,
TXN, SEC24B, NDUFS6, TRAP1, HNRNPCL1, H1-0, RPL36, RPS17, RPL27, SNRNP70, BRIX1, SRRM2, HSP90AA2P, PSMC4, XRCC5, PCNA, DDB1, IGF2BP2, TUBB2A, PRKCA, DDX3X, HNRNPK, EXOSC4, TUBB4B, AMPD1,
RANBP2, UNC80, LSM2, TEX10, GABARAPL2, RCN2, SNRNP200, RAB11A, ATP5F1A, UBC, SAFB2, SSBP1, EIF5A, VIM, PASK, H1-10, SSB, LARP1, C8orf33, SNRPB, RPL28, DSP, MAP1A, SLC25A6, TMEM160,
KEAP1, HSP90AA1, GMPPA, RASSF5, HSD17B10, PRPF6, TNRC6B, RPS23, H2BC13, PPP2R1A, HNRNPH3, RO60, DUT, KCNE1, HNRNPDL, UBA52, U2AF1, BAG2, RPLP1, EIF6, RNMT, DNAJC10, TUFM, XPNPEP3, NIPSNAP1,
FLNB, WDFY3, U2AF2, FAM91A1, GABARAP, PRDX2, SNRPD1, EEF1A2, FYCO1, KCNE2, FUS, NEDD4, CPSF6, CNN3, RPS5, DGAT2L7P, RPLP2, DNAAF4, RRP1, HNRNPH1, RAB3GAP2, RTCB, RPL13, RCBTB1, KYAT3,
DHX30, KRT24, KRT78, RBMXL2, RPL6, HSD17B4, CORO1C, YWHAZ, KRT76, SNRPE, EEF1G, SNRPA, SEC23B, COA6, HSDL2, RPS24, CCT7, DHX15, MMP2, HADHB, ATG4B, SHMT1, YBX1, AIFM1, ENO2,
GTF2I, HSPA9, CSTA, SPTAN1, SLC25A3, KBTBD6, KHSRP, CPAP, PCBD1, PHB1, HUWE1, HSPD1, HNRNPUL1, NUP210, HSP90AB1, TBC1D15, PLRG1, RRS1, MIF, SEC24C, TSR2, RPS6, NPM1, ALG10B, NFKB1,
KRT71, YTHDF2, PDCD6, SMARCB1, RPL3, ARG1, KRT14, PPA1, IGF2BP3, CBR3, SNRPC, KRT10, DDX41, HSP90AB2P, MTHFD1, IPO5, XRCC6, RPS9, LLGL1, PKM, SEC23A, RFC5, KRT16, CCT6A, KRT2,
TUBB, CUL1, TUBB1, RPS25, SRSF5, NUP88, HNRNPU, HNRNPR, DHX9, MAP1B, ILF2, PRPF8, HNRNPH2, AHSA1, DOK1, HNRNPA2B1, HERC2, NCOA7, GPC6, BCKDHA, ILF3, HACD3, NEDD4L, NSMAF, PAICS,
CTPS1, RPL5, PCBP1, PLOD1, RPS14, HNRNPF, GGH, CTSA, PRDX1, PWP1, STIP1, ZC3H4, GLO1, GSTP1, PPP1CC, HNRNPA0, RPL22, KRT1, TFG, PSMB1, PRKAA1, HSPA4L, RBM39, IQSEC1, RBM14,
PHB2, SYNCRIP, RPL8, CLTC, RPLP0, TEFM, RBMX, LUC7L2, PABPC4, RPL24, EIF4A1, ALDH3A2, KRT75, ENO1, ALB, YTHDC2, SRSF1, HNRNPA3, RPL11, PRKAG1, CCT2, HSPA1L, BUB3, YWHAE, ACTBL2,
STBD1, RPL15, RPS7, FLG2, SAFB, RBBP4, CKB, PRKCI, DDX21, TIA1, HLA-B, SPTBN1, FASN, KRT5, HNRNPM, RPS15A, PABPC1, YAE1, DDX24, PRPF19, SF3B3, YBX3, HNRNPL, RUVBL2, HSPA8,
TCP1, FNIP1, LRRC47, NUDT21, CALR, CARM1, DAZAP1, HPRT1, EEF1B2, GFAP, DYNC1LI1, H1-2, ANAPC1, HNRNPA1, MOV10, NUDT1, SNRPD3, EXOSC1, DYNC1H1, EEF1A1, KRT6C, EEF1D, TPI1, CAD, RPL12,
EWSR1, NEK9, PCMT1, FLCN, C1QBP, NIPSNAP2, FAU, DDX17, DHX57, RPL23A, CAV3, MPP2, PPIA, PFN1, ZC3HAV1L, ATG3, ZNF207, KRT77, H4C6, RPL7L1, RPL4, CBS, G3BP1, STK3, TUBA4A,
DAP3, MAP1S, RPS20, RPL26L1, SRSF10, FKBP8, HSPA1B, TRIM21, DNAJA2, TIMM50, ZNF510, SLC25A13, HADHA, NUDT16L1, HP1BP3, RPL18A, HSPH1, PRKACA, PRDX3, PTBP1, ACACA, FOXK1, CAPZB, NOP2, HAT1,
HNRNPC, ACTB, STK4, MCM3, PHGDH, ALDH1B1, BAG4, CUL9, RHOH, HSPB1, BCAS2, H2AC4, CSTB, SNRPD2, FTSJ3, EFTUD2, CUL3, KLHL12, TAF15, TIAL1, FLG, U2SURP, RPL21, RPL7A, DSG1,
PLEC, DDX5, PRKDC, RPL37A, KRT9, SAMHD1, GAR1, SDHA, RSL1D1, GRSF1, GLA, TRIM28, FBL, H2BC21, SLK, PPP2CA, WDR48, JUP, XRN2, DKC1, GMPS, HSPA6, WBP2, CPSF1, SERBP1,
CDC73, PUF60, NAP1L1, PRKCZ, SFPQ, PSME3, GRWD1, TTN, GPI, NIP7, RPS2, GPC4, NXF1, SNRPG, DLAT, POLR1A, PRH2, CANX, ZNF326, LGMN, MYBBP1A, KRT13, HSPA5, COXFA4, TGM3,
ATP1A2, RPTN, MSH6, NUCLEOLIN, LGALS3BP, MAP1LC3B, RPS3, HSPE1, CLTCL1, SEC24A, CDC5L, GNL3

Set: KCNH2
potassium channel, voltage gated eag related subfamily H, member 2. This gene encodes a voltage-activated potassium channel belonging to the eag family. It shares sequence similarity with the Drosophila ether-a-go-go (eag) gene. Mutations in this gene can cause long QT syndrome type 2 (LQT2). Transcript variants encoding distinct isoforms have been identified. [provided by RefSeq, Jul 2008] (NCBI Entrez Gene Database, 3757)
Link: http://www.ncbi.nlm.nih.gov/gene/3757
